Organism: Homo sapiens
Source: DisGeNET, all sources
Class: Acquired Abnormality

Score below 0.1, mostly text-mined (10):
- AMH (anti-Mullerian hormone)
- ESR1 (estrogen receptor 1)
- ADAM11 (ADAM metallopeptidase domain 11)
- MMP3 (matrix metallopeptidase 3)
- PTH (parathyroid hormone)
- CCL22 (C-C motif chemokine ligand 22)
- VDR (vitamin D receptor)
- IL17B (interleukin 17B)
- IL19 (interleukin 19)
- IL20 (interleukin 20)

Disease: Lumbar spondylolisthesis
UMLS: C0746025
